Gene list: bed nucleus of stria terminalis
Species: Homo sapiens
Database: Harmonizome dataset Allen Brain Atlas Prenatal Human Brain Tissue Gene Expression Profiles
Description: Neural nuclei situated in the septal region. They have afferent and cholinergic efferent connections with a variety of forebrain and brainstem areas including the hippocampus, the lateral hypothalamus, the tegmentum, and the amygdala. Included are the dorsal, lateral, medial, and triangular septal nuclei, septofimbrial nucleus, nucleus of diagonal band, nucleus of anterior commissure, and the nucleus of stria terminalis. (BRENDA Tissue and Enzyme Source Ontology, BTO_0002698)
Set type: tissue
Association: gene-tissue associations by differential expression of gene across tissues
Measurement: gene expression by microarray

High expression (283):
ADRA2B, TRIM50, SLC30A1, NUDT17, DYNLL2, KRTAP10-12, XCL2, HTR1F, BEST3, DIO3, TAC3, FAM50B, C5orf58, XCL1, HTR1D, SPOCD1, LHX8, RFPL4B, ABCA13, SP7, MACC1, EPCIP, SFTA3, ZNF354A, STK26,
MREG, RXRG, MGC15885, TEX29, TMEM144, CLDN12, FCER2, DIO3OS, SERTAD4-AS1, C6, CALCR, PROK2, GCNT3, KL, LINC00598, CD37, PRR34, BTN3A3, SERTAD4, KLF5, DRD1, SLC6A18, MESP2, LRCH4, PRR22,
NPFF, GLMP, STEAP1, FAM133A, SIX6, CFHR1, ERICH6, LOC100128164, ATXN3, RGMB, SAXO2, ISM2, HOXD13, BRD3OS, SPANXA2-OT1, NPY2R, HELT, PENK, JADE3, OLAH, USP27X-DT, HCG9, LINC02873, TEDAR, MAGEB18,
ZNF503, MAGEL2, BPIFA3, GPR88, SUN5, FSCB, PEG10, ZNF549, NPY1R, RHO, CEACAM16, LOC100128843, ARHGAP36, ISL1, FBXL22, SOS2, STEAP2, RBPJL, PTPDC1, FREM3, CALCA, BRS3, NUDT11, HAO1, FERMT1,
SYCP1, LRATD1, XYLT1, LRMDA, LOC100130507, PRDX3, SPSB2, P2RY1, S100A14, LHX6, MLLT1, OR2T1, VWCE, LINC00626, CD164L2, SPAG8, HSD17B6, DCLK2, TNFSF11, EBF1, PCDH11Y, MTMR6, LOC100286946, SYT10, HSD17B2,
CYP24A1, C22orf46P, FOXN3-AS2, WDTC1, TRIM72, ZSCAN12, ALPL, AREG, ZSCAN1, CFAP276, HS6ST2, SLC5A2, SKAP2, PYCR2, RIMBP3, SIX3, PDYN, KIF24, MEDAG, SLC19A3, HOXC4, HAR1A, TRIM26, ACTL9, UBN2,
SPAG6, ACR, KRT15, LINC03122, GUCY2GP, MRPL46, NANOS1, PLEKHH2, PRLHR, ATP5MC1P5, TMEM151B, FGF10, KCNJ5, SST, BEST2, ANGPT2, CTRB1, CFAP52, DLK1, TDRD12, CYP3A43, GRM8, ELN, DOK2, NUDT12,
EFHC1, GPLD1, LOC646976, VN1R5, LIMS2, ZNF677, SSTR3, FAM151A, KRTAP19-4, SLC6A19, GAD1, GABRE, SYNPR, HHIP-AS1, TIGD1, KATNB1, ITK, DLX6, TAC1, GAS8-AS1, OR51E1, WNT1, LOC728100, MYO1A, KCNA5,
LRRC10B, ADAD1, ZNF436-AS1, FAM222A, ANKRD33, CYP2A13, MRTFB, IHO1, CAPSL, NMBR, FOXO1, SPINK1, APRG1, DRD2, SCTR, CCDC70, TBC1D28, CENPVL1, SOWAHA, TLE6, FRAT1, FOCAD, CPEB2, GABRG1, CCIN,
DEFB135, PCDHB4, LINC00324, GABRA2, CFAP65, LRPPRC, FRMPD1, SPEF1, ADRA1A, MOS, TMEM239, DCK, TRPM8, SMCR5, LENEP, ACP7, WFS1, CRABP1, IQCF2, TMEM17, HS2ST1, IGSF1, MSANTD1, FAM81B, SPOCK3,
PTCH1, TSBP1, UBE3D, NXNL1, IGFBP4, POLR1HASP, GP9, TMEM215, GPR62, TARM1, ASCL4, TAAR5, ADA2, FLJ40288, IFT70A, ZC2HC1C, CHODL, IL10RB, OR52E2, OR10A6, PI16, CCDC190, CDKN1B, MIER3, TBC1D8B,
WRNIP1, GSX2, PARD6B, NR5A1, SECTM1, TNMD, FGF3, CFAP47

Low expression (271):
ACSS2, LSS, C2CD4B, HDLBP, ARFGEF1, PEDS1-UBE2V1, TAT, MPV17L2, ARID3A, KPNB1, LRRFIP1, CAP1, SLC20A1, ACOT9, CCM2, LOXL2, TEX13B, ZNF57, ENPP6, SLC26A6, MYH10, AACS, NRBP2, ARHGAP15, FLII,
AKT3, DCAF11, RBCK1, SETD6, SPINK6, EPSTI1, PPIAL4A, MMP1, LOC100131510, CSNK2A1, ACAT2, KCTD9, ITPRID1, MROH5, ARHGEF3, BLVRA, CHFR, DNAJC2, NMRK1, WIPI1, ATP2A1, LOC126170, TEPSIN, SLC71A3P, ASCC2,
PPIA, SPIRE1, SEC31A, NTAQ1, RAB29, ADAMTS7P3, MMS19, WNT8B, LOC728613, NOX1, COG5, MRTO4, AGXT2, STK40, EPB41L4A, LOC440434, PPIAP31, BECN1, SCARB2, LILRB1, GC, LAYN, CCDC81, CTAGE1, WDR86,
DSG2, RPE, HPX, SIGLEC11, PPP2R3C, CBS, TULP3, CLEC9A, ULK2, TEF, ZNF598, PTPRD, CATSPERG, TMEM184B, PRKAR2A, ASB11, USP20, STAU1, DHRS9, TSLIG3A, LOC79160, BRCC3, SLFN13, ATG12, CPAP,
ELOVL6, FKBP3, WASL, PFDN1, ARFGEF2, FCAR, FKBP15, MS4A8, C8orf58, CYSLTR2, FAP, CHMP4A, HYAL1, VPS53, ZFAND2B, MTIF3, AVPR1A, IAH1, CDV3, REPS1, DAP, TRAF5, PRTG, BLVRB, LOC100132831,
LOC729313, MACF1, GATA3, ARMCX6, LDHB, ZNF613, HSFX1, TIPE1, LHX2, LAMP1, CAMP, PARN, C1orf87, DNASE1L1, AKAP8L, OTULIN, NEUROG2, GFER, CDC42BPB, CHST10, AHSA2P, PIK3CB, METRNL, FSCN2, LOC728327,
QTMAN, IGFBP2, FER1L6-AS2, VPS54, TENT5C, RAB3GAP1, LPAR1, LOC645937, HABP2, MEGF6, YWHAEP5, SLC43A2, BRK1, HS1BP3, APOA5, CKAP4, DCLRE1C, LOC643997, TK2, FOXRED1, IDO2, RHOQP3, CENPO, AQP9, ZFAND3,
LOC131055, ARHGEF25, CD3G, ZNF526, SLC39A4, RBM27, TULP2, PHF23, SLC25A3, GRID2IP, OR2K2, AZIN1, LIN28A, INTS4P1, CA5B, KIAA1210, PRADC1, SMIM12, MKNK2, MICAL2, PANK1, HIP1R, SLF2, AKT1, FZD6,
CUL9, SYT11, MCUR1, FUT7, HOXB3, ODF2, CFAP57, RARS2, PAFAH1B2, PEAK1, GOLGA2P10, TRADD, SCT, HUWE1, MIER1, TBCK, SYNJ2BP, SH2B3, CDHR3, LAP3, OS9, AFAP1L1, NYAP1, HDGFL2, GNL2,
HEXD, NCAN, ERP27, NABP1, LSM14B, KLC1, ESRRA, E2F3, YIPF1, ADAMTS10, ZNF69, GALNT15, GIPC1, TNNI2, SURF6, PCYT1A, ZFP36, SELENOO, MGRN1, CEBPG, ZNF77, RBMXL3, NDUFV3, CAPNS1, RAB20,
DHODH, EMC3, DDX4, REC8, DMAC2, CD300LF, ORMDL2, ELAC2, LRRC8A, IQSEC3P3, ANKRD17, CIMAP1B, TPRG1, CFHR5, TCTA, SHOX2, FARP2, MXRA5, NIPA2, SEMA7A, PPARD
